Organism: Homo sapiens
Source: Harmonizome dataset GO Biological Process Annotations
Set type: biological process
Association: gene-biological process associations from curated gene annotations
Measurement: association by literature curation

Genes (21):
- PGLS (6-phosphogluconolactonase)
- HKDC1 (hexokinase domain containing 1)
- G6PD (glucose-6-phosphate dehydrogenase)
- GLYR1 (glyoxylate reductase 1 homolog)
- GCK (glucokinase)
- TALDO1 (transaldolase 1)
- HK3 (hexokinase 3)
- HK2 (hexokinase 2)
- G6PC1 (glucose-6-phosphatase catalytic subunit 1)
- RPE (ribulose-5-phosphate-3-epimerase)
- TKT (transketolase)
- GPI (glucose-6-phosphate isomerase)
- RPIA (ribose 5-phosphate isomerase A)
- RPEL1 (ribulose-5-phosphate-3-epimerase like 1)
- G6PC2 (glucose-6-phosphatase catalytic subunit 2)
- TPI1 (triosephosphate isomerase 1)
- HIBADH (3-hydroxyisobutyrate dehydrogenase)
- H6PD (hexose-6-phosphate dehydrogenase/glucose 1-dehydrogenase)
- HK1 (hexokinase 1)
- G6PC3 (glucose-6-phosphatase catalytic subunit 3)
- PGD (phosphogluconate dehydrogenase)

Gene set: glucose 6-phosphate metabolic process
The chemical reactions and pathways involving glucose 6-phosphate, a monophosphorylated derivative of glucose with the phosphate group attached to C-6. (Gene Ontology, GO_0051156)
Link: http://amigo.geneontology.org/amigo/term/GO:0051156
